# RUNX2 regulates osteoblast differentiation

Organism: Homo sapiens
Source: Harmonizome dataset Reactome Pathways 2024
Set type: pathway
Association: protein-pathway associations from curated pathways
Measurement: association by literature curation

Genes (24):
- ABL1 (ABL proto-oncogene 1, non-receptor tyrosine kinase)
- AR (androgen receptor)
- BGLAP (bone gamma-carboxyglutamate protein)
- CBFB (core-binding factor subunit beta)
- COL1A1 (collagen type I alpha 1 chain)
- GLI3 (GLI family zinc finger 3)
- HDAC3 (histone deacetylase 3)
- HDAC6 (histone deacetylase 6)
- HES1 (hes family bHLH transcription factor 1)
- HEY1 (hes related family bHLH transcription factor with YRPW motif 1)
- HEY2 (hes related family bHLH transcription factor with YRPW motif 2)
- MAF (MAF bZIP transcription factor)
- MAPK1 (mitogen-activated protein kinase 1)
- MAPK3 (mitogen-activated protein kinase 3)
- RB1 (RB transcriptional corepressor 1)
- RUNX2 (RUNX family transcription factor 2)
- SATB2 (SATB homeobox 2)
- SP7 (Sp7 transcription factor)
- SRC (SRC proto-oncogene, non-receptor tyrosine kinase)
- UCMA (upper zone of growth plate and cartilage matrix associated)
- WWTR1 (WW domain containing transcription regulator 1)
- YAP1 (Yes1 associated transcriptional regulator)
- YES1 (YES proto-oncogene 1, Src family tyrosine kinase)
- ZNF521 (zinc finger protein 521)

Link: https://reactome.org/PathwayBrowser/#/R-HSA-8940973
